Gene set: S100A14
Species: Homo sapiens
Database: Harmonizome dataset Pathway Commons Protein-Protein Interactions
Description: S100 calcium binding protein A14. This gene encodes a member of the S100 protein family which contains an EF-hand motif and binds calcium. The gene is located in a cluster of S100 genes on chromosome 1. Levels of the encoded protein have been found to be lower in cancerous tissue and associated with metastasis suggesting a tumor suppressor function (PMID: 19956863, 19351828). [provided by RefSeq, Dec 2011] (NCBI Entrez Gene Database, 57402)
Link: http://www.ncbi.nlm.nih.gov/gene/57402
Set type: interacting protein
Association: protein-protein associations from low-throughput or high-throughput protein-protein interaction data
Measurement: association by data aggregation

Genes (104):
- EGFR (epidermal growth factor receptor)
- RPS2 (ribosomal protein S2)
- HACD3 (3-hydroxyacyl-CoA dehydratase 3)
- GGCT (gamma-glutamylcyclotransferase)
- PHB2 (prohibitin 2)
- UBC (ubiquitin C)
- PPP1CA (protein phosphatase 1 catalytic subunit alpha)
- CPVL (carboxypeptidase vitellogenic like)
- LRCH2 (leucine rich repeats and calponin homology domain containing 2)
- DNAJA1 (DnaJ heat shock protein family (Hsp40) member A1)
- TNFAIP2 (TNF alpha induced protein 2)
- SEC61A1 (SEC61 translocon subunit alpha 1)
- ATAD3A (ATPase family AAA domain containing 3A)
- VAPA (VAMP associated protein A)
- RBBP4 (RB binding protein 4, chromatin remodeling factor)
- SPTBN4 (spectrin beta, non-erythrocytic 4)
- ATP1A1 (ATPase Na+/K+ transporting subunit alpha 1)
- UCHL5 (ubiquitin C-terminal hydrolase L5)
- YWHAQ (tyrosine 3-monooxygenase/tryptophan 5-monooxygenase activation protein theta)
- ACSL3 (acyl-CoA synthetase long chain family member 3)
- SERPINB3 (serpin family B member 3)
- HSP90AA1 (heat shock protein 90 alpha family class A member 1)
- RASSF10 (Ras association domain family member 10)
- HECW2 (HECT, C2 and WW domain containing E3 ubiquitin protein ligase 2)
- CSNK2B (casein kinase 2 beta)
- DVL1 (dishevelled segment polarity protein 1)
- GRB2 (growth factor receptor bound protein 2)
- TP53BP2 (tumor protein p53 binding protein 2)
- RASSF7 (Ras association domain family member 7)
- ATP5F1C (ATP synthase F1 subunit gamma)
- PARD3 (par-3 family cell polarity regulator)
- G3BP1 (G3BP stress granule assembly factor 1)
- LRPPRC (leucine rich pentatricopeptide repeat containing)
- SGPL1 (sphingosine-1-phosphate lyase 1)
- DNAJA2 (DnaJ heat shock protein family (Hsp40) member A2)
- VANGL1 (VANGL planar cell polarity protein 1)
- BAG3 (BAG cochaperone 3)
- PHB1 (prohibitin 1)
- UBASH3B (ubiquitin associated and SH3 domain containing B)
- VAPB (VAMP associated protein B and C)
- THEM6 (thioesterase superfamily member 6)
- CTSD (cathepsin D)
- GNB3 (G protein subunit beta 3)
- GNB1 (G protein subunit beta 1)
- PRICKLE3 (prickle planar cell polarity protein 3)
- S100A16 (S100 calcium binding protein A16)
- SLC25A3 (solute carrier family 25 member 3)
- TFRC (transferrin receptor)
- ANXA2 (annexin A2)
- DNAJB2 (DnaJ heat shock protein family (Hsp40) member B2)
- GNB2 (G protein subunit beta 2)
- PPP2R1A (protein phosphatase 2 scaffold subunit Aalpha)
- PPP2CB (protein phosphatase 2 catalytic subunit beta)
- SLC3A2 (solute carrier family 3 member 2)
- HNRNPH2 (heterogeneous nuclear ribonucleoprotein H2)
- HSPA5 (heat shock protein family A (Hsp70) member 5)
- KCMF1 (potassium channel modulatory factor 1)
- CCDC85C (coiled-coil domain containing 85C)
- DNAJB8 (DnaJ heat shock protein family (Hsp40) member B8)
- TUFM (Tu translation elongation factor, mitochondrial)
- PKDREJ (polycystin family receptor for egg jelly)
- CANX (calnexin)
- ERBB2 (erb-b2 receptor tyrosine kinase 2)
- DVL2 (dishevelled segment polarity protein 2)
- ATP2A3 (ATPase sarcoplasmic/endoplasmic reticulum Ca2+ transporting 3)
- DNAJC10 (DnaJ heat shock protein family (Hsp40) member C10)
- DHCR7 (7-dehydrocholesterol reductase)
- CSNK2A1 (casein kinase 2 alpha 1)
- SSR1 (signal sequence receptor subunit 1)
- USP9X (ubiquitin specific peptidase 9 X-linked)
- PKP2 (plakophilin 2)
- TIMM50 (translocase of inner mitochondrial membrane 50)
- ERRFI1 (ERBB receptor feedback inhibitor 1)
- S100A7 (S100 calcium binding protein A7)
- HSP90AB1 (heat shock protein 90 alpha family class B member 1)
- SLC25A1 (solute carrier family 25 member 1)
- PPP1R13B (protein phosphatase 1 regulatory subunit 13B)
- SMR3B (submaxillary gland androgen regulated protein 3B)
- AZGP1 (alpha-2-glycoprotein 1, zinc-binding)
- ATP2A2 (ATPase sarcoplasmic/endoplasmic reticulum Ca2+ transporting 2)
- PTPN13 (protein tyrosine phosphatase non-receptor type 13)
- CSTA (cystatin A)
- TMEM33 (transmembrane protein 33)
- SRRM2 (serine/arginine repetitive matrix 2)
- CDC37 (cell division cycle 37, HSP90 cochaperone)
- C1orf35 (chromosome 1 open reading frame 35)
- SPRR2E (small proline rich protein 2E)
- MGST1 (microsomal glutathione S-transferase 1)
- PRICKLE1 (prickle planar cell polarity protein 1)
- DDB1 (damage specific DNA binding protein 1)
- MCM7 (minichromosome maintenance complex component 7)
- DOCK7 (dedicator of cytokinesis 7)
- GNB4 (G protein subunit beta 4)
- SLIRP (SRA stem-loop interacting RNA binding protein)
- PPP2CA (protein phosphatase 2 catalytic subunit alpha)
- DVL3 (dishevelled segment polarity protein 3)
- GDI2 (GDP dissociation inhibitor 2)
- TIMM21 (translocase of inner mitochondrial membrane 21)
- ANXA1 (annexin A1)
- COXFA4 (cytochrome c oxidase associated subunit FA4)
- KDELR2 (KDEL endoplasmic reticulum protein retention receptor 2)
- PCBP1 (poly(rC) binding protein 1)
- SLC39A7 (solute carrier family 39 member 7)
- DNAJB6 (DnaJ heat shock protein family (Hsp40) member B6)
